Organism: Mus musculus
Source: TFLink, small- and large-scale evidence

Targets (2):
Fos, Socs1

Transcription factor: Ncoa6 (nuclear receptor coactivator 6)
